GO term: inositol-1,4,5-trisphosphate 5-phosphatase activity
Species: Mus musculus
Database: Gene Ontology annotations
Description: Catalysis of the reaction: 1D-myo-inositol 1,4,5-trisphosphate + H2O = 1D-myo-inositol 1,4-bisphosphate + phosphate.
Identifier: GO:0052658
Parent terms: is a inositol-polyphosphate 5-phosphatase activity
Aspect: molecular function
Evidence codes: EXP inferred from experiment; IBA biological aspect of ancestor; IDA direct assay; IEA electronic annotation; ISO sequence orthology; ISS sequence or structural similarity

Genes annotated directly (9):
- Inpp5a (inositol polyphosphate-5-phosphatase A): enables, EXP PMID:26051944; ISO; IEA
- Inpp5b (inositol polyphosphate-5-phosphatase B): enables, IDA PMID:9525932; IBA; IEA; ISO
- Inpp5d (inositol polyphosphate-5-phosphatase D): enables, IEA
- Inpp5e (inositol polyphosphate-5-phosphatase E): enables, IEA
- Inpp5j (inositol polyphosphate 5-phosphatase J): enables, IEA
- Inpp5k (inositol polyphosphate 5-phosphatase K): enables, EXP PMID:22247557; EXP PMID:22751929; ISS; IEA; 1 more
- Ocrl (OCRL, inositol polyphosphate-5-phosphatase): enables, ISS; IEA; ISO
- Synj1 (synaptojanin 1): enables, IBA; ISO; IEA
- Synj2 (synaptojanin 2): enables, IBA; ISO; IEA
